# Raynaud-Claes syndrome

Organism: Danio rerio
Source: Alliance of Genome Resources disease annotations
Evidence codes: IEA electronic annotation

A syndromic X-linked intellectual disability characterized by borderline to severe intellectual disability, impaired language development, and variable additional features including; behavioral problems, psychiatric disorders, seizures, progressive ataxia, brain abnormalities, and facial dysmorphisms that has material basis in heterozygous or hemizygous mutation in the CLCN4 gene on chromosome Xp22.2.

Associated genes (1):
- clcn4 (Cl-/H+ antiporter 4): implicated via orthology, IEA based on CLCN4 (Hsa)

Identifier: DOID:0112060
Synonyms: CLCN4-RELATED CONDITION; CLCN4-RELATED DISORDER; CLCN4-RELATED X-LINKED INTELLECTUAL DISABILITY SYNDROME; INTELLECTUAL DISABILITY, X-LINKED 49; mental retardation, X-linked 15; mental retardation, X-linked 49
Parent terms: is a syndromic X-linked intellectual disability; is a X-linked dominant disease
